Mus musculus
Mus musculus, Enrichr library Allen Brain Atlas

Set type: genes expressed above or below the brain average in a brain structure
Resource: http://www.brain-map.org/

Up-regulated or higher (301):
Extl1, Tspan15, Rtel1, Plxdc1, Fgf7, Raver2, Neurod6, Myl4, Otop2, Smtnl1, Etv5, Ablim3, Cdh12, Tbc1d8, Dcbld2, Ptprr, Mtmr12, Dao, Cep76, Bcl11b, Xkr7, Cebpe, Itga5, Arl15, Oip5,
Pde7b, Rasd2, Npr1, Btg1, Tnfrsf8, Gipc1, Rasa2, Igfn1, Zdhhc14, Lta, KIAA1107, Ttc9b, Lct, Slc1a6, Kcnip2, Fhl2, Scube1, Plekha2, Gpr6, Plxnd1, Tbr1, Usp3, Ubox5, Septin8, C8ORF46,
Ubtd2, Fam184a, Grin2a, Nol4, Ccdc86, Sirpb1a, Pola2, Lats2, Celf5, Nexn, Drd2, Dlgap3, Gng13, Pla2g2f, Klf10, LOC100507656, Srpx, Alpk2, Tcp11l2, Stk26, Rarb, Nlk, Brms1, Tbc1d30, Rgs9,
Nrtn, Dusp5, Mmp25, Cdh9, CLEC18B, Arhgap5, Zic2, Stard3, En2, Pcsk6, Klhdc1, Epsti1, Als2, Cdc42ep4, Pax6, Tnnc1, Sall1, Echdc2, Kitl, C3ORF58, Spry2, Syt16, Pkp3, Filip1l, Rtn4rl2,
B3galnt2, Ppid, Tcof1, Dlx6, Pla2g2e, Rgs20, Pak5, Cckbr, Ambp, Slc9a9, Ntn1, Vipr1, Tmem247, Zic1, Kcnj4, B3gnt2, Slc9a2, Slc25a18, Cstf2t, Lgi4, Stk17b, Grin2c, Gipr, Itgav, Chmp1b,
Pkp2, Npnt, Acap1, Mybpc1, Clu, Tmem121b, Wnt10a, Creb3l4, Tril, Ankrd53, Lgr4, Lhx1, Chrd, Arpp19, Mas1, Fcna, Gpbar1, Usp46, Atp2a3, Rgl3, Bmp1, Prex1, Plekhg1, MRGPRX4, Cbln3,
Neurod1, Dusp6, Rasgef1c, Kcna4, Gng4, Wiz, Gipc2, Paqr6, Lrrk2, Arhgef26, Nobox, Lpl, B3gnt5, Rgs12, Aff1, Chd7, Fabp7, Pdzrn3, Wnt3, Gdf10, Mical1, Il16, Gabrd, Satb2, Tnik,
E2f7, Mesp2, Alx3, Pde10a, Adamts19, Opn3, Id2, Ablim1, Rasgrp2, Prag1, Drd1, Arap2, Adora2a, Pclo, Dyrk2, Pde8b, Padi3, Zswim6, Mapk7, Rragd, Gprin3, Fam107a, Klk5, CXORF56, Enc1,
Hoxd12, Npas2, Mef2c, Slc9a3, Icmt, Eomes, Dpp4, Tdo2, C11ORF54, Nat8b-ps, Hbegf, Mmp24, Sowaha, Egr3, Dpy19l1, Pcdhgc5, Cables1, Arhgap31, Stard8, Kcnk2, Ptprm, Exph5, A2m, KIAA1462, Tfpi2,
Ppfibp1, Ndst3, Ltbp2, Trpc3, Tmem198, Klk4, Tmem154, Csf3, Icam5, Foxn4, Ski, Pdk1, Il17ra, Cdhr1, Cdh15, Mpp7, Snai1, Tiam2, Timm17b, Sp3, Chrnd, Lgr6, Cav2, Rab44, Casq2,
Cox18, Ddn, Lingo3, Abcd2, B3galt2, Gcnt1, Gpr161, Lrp4, ZNF282, Mybpc3, Gpr88, Kank3, Sp8, Chn2, Acvr1c, Frzb, Serpina9, Wdr62, Cnksr2, Atoh8, Vopp1, Slc9a5, Speg, Pcp2, Fam107b,
Spink8, Crym, Zdhhc8, Cpa6, Ccng2, Pde5a, Tnc, Rps6ka5, Iqgap2, Slc16a8, Ptprj, Kcnb2, Hoxd13, Rab3d, Ric8b, Camkk2, Or51b6, Gpr63, Gprc5c, Fstl4, Tle4, Timp4, Top2b, Mtus1, Ier5,
Epha4

Down-regulated or lower (300):
Aatk, Abca2, Abhd10, Abhd14b, Acad9, Ache, Acly, Acsl3, Adam11, Adamts2, Adprh, Akt1, Aldh1l1, Aldoc, Alg2, Anapc2, Ankrd24, Ankrd34b, Ap2m1, Apc2, Hap1, Apln, Apoe, Aqp2, Arhgap36,
Arhgdig, Arl10, Arl2, Arrdc1, Asl, Atg16l2, Atp1a2, Avil, Bcan, Bcap31, Bex3, Bin1, Blmh, Brd8, Bscl2, Bsg, C14ORF166, Camk2d, Capns1, Carmil3, Caskin2, Ccdc82, Cct4, Cd200, Cd81,
Cd99l2, Cdc7, Cdk5, Cds2, Chd6, Chga, Clcn5, Clcn6, Clec11a, Col11a1, Col16a1, Copa, Copg2, Cpsf2, Crebl2, Crlf2, Cryab, Cstf2, Ctif, Cyp51, Daam2, Ddx39a, Dennd1b, Dgat1, Dgkq,
Dlst, Donson, Dop1a, Dpysl2, Dpysl5, Dsg3, Ece2, Eef2, Eif3f, Elp3, Eml2, Emx1, Enah, Endod1, Entpd1, Eps8l1, Etfa, Evl, Fa2h, Faim2, FAM127A, FAM127C, Fbxo3, Fdps, Fhl1,
Flywch2, Foxl1, Fzd8, Gabarap, Gadd45b, Galns, Gata3, Gjd4, Glra2, Glul, Gnas, Gng11, Gpr137, Gpr37, Gprc5b, Grb7, Grin3a, Grip2, Hand1, Hdac11, Hdac3, Hdac6, Hectd2, Hes7, Hjurp,
Hoxb8, Hsd17b11, Hsf4, Hspa4l, Igdcc4, Ildr1, Inpp5f, Insig1, Iscu, Itga10, KIAA0930, Kif15, Kif5a, Klf7, Klhdc10, Lamp1, Lgmn, Limk2, Lpin1, Lrsam1, Mafk, Maged2, Map4k2, Mapk9, Mastl,
Mcrip2, Mid1, Mid2, Mobp, Mrps22, mt-Nd3, Mag, Naca, Nap1l2, Nap1l5, Ndn, Ndrg1, Ndrg2, Ndufa6, Ndufb8, Ndufs8, Nherf2, Noc3l, Nop56, Nova1, Nr2f6, Nr4a2, Nrsn2, Nsfl1c, Omg,
Opn1sw, Oprd1, Oprl1, Orc3, Osbpl9, Pacs2, Paip2, Paip2b, Pcsk1n, Pdk3, Pelo, Pfdn2, Phkb, Pip4p1, Plekhb2, Plp1, Pnma8b, Pnpla6, Podxl2, Polr2m, Mbp, Prmt2, Prr18, Psmd1, Ptgds,
Pwwp3a, Pygb, Qdpr, Qki, Rabac1, Ran, Rasgrf1, Rasgrp3, Rbm4, Rbm6, Rbms3, Rc3h1, Rcn2, Rdx, Reep5, Reps1, Resp18, Rgs17, Rit2, Rnf13, Rpl13a, Rpl26, Rpl35a, Rpl37a, Rpl6,
Rpl8, Rps11, Rps16, Rps24, Rps28, Rps8, S1pr3, Samhd1, Sc5d, Scarb2, Scg2, Sdf2, Sdr39u1, Sec61g, Sez6l2, Sfn, Slbp, Slc25a11, Slc25a12, Slc27a4, Slc30a9, Slc35b2, Slc35h1, Slc6a11, Slco3a1,
Sncg, Snrpd2, Sod1, Sparc, Spock2, Ssr1, Stard4, Stip1, Stmn3, Stx16, Stxbp1, Surf1, TAZ, Tbc1d9b, Tfcp2, Tfpi, Tm2d3, Tmed4, Tmem106c, Tmem41b, Tnfrsf21, Tnrc6a, Tppp3, Trabd, Traf5,
Tro, Tsc22d4, Tspan6, Ttc3, Ttc39a, Tubb2a, Tulp4, Txnip, Tyrp1, Ube3a, Ubfd1, Ubr4, Ugdh, Vat1l, Vdac3, Vegfb, Vwa5b2, Wdr6, Wsb1, Wscd1, Zcchc12, Zdhhc20, Zfhx3, Zfp608, Znrd2
